microRNA set: GO0004716 receptor signaling protein tyrosine kinase activity
Species: Homo sapiens
Database: miEAA, miRWalk GO mature

microRNAs (39):
- hsa-miR-542-5p
- hsa-miR-99b-3p
- hsa-miR-200b-3p
- hsa-miR-133b
- hsa-miR-19b-1-5p
- hsa-miR-372-3p
- hsa-miR-186-5p
- hsa-miR-133a-3p
- hsa-miR-301b-3p
- hsa-miR-30a-5p
- hsa-miR-222-3p
- hsa-miR-559
- hsa-miR-27a-3p
- hsa-miR-19a-3p
- hsa-miR-124-3p
- hsa-miR-424-5p
- hsa-miR-199a-5p
- hsa-miR-221-3p
- hsa-miR-205-5p
- hsa-let-7a-5p
- hsa-miR-146a-5p
- hsa-miR-155-5p
- hsa-miR-21-5p
- hsa-miR-1-3p
- hsa-miR-26b-5p
- hsa-miR-548d-3p
- hsa-miR-335-5p
- hsa-miR-128-3p
- hsa-miR-16-5p
- hsa-miR-146b-5p
- hsa-miR-199b-5p
- hsa-miR-615-3p
- hsa-miR-7-5p
- hsa-miR-331-3p
- hsa-miR-302d-3p
- hsa-miR-125a-5p
- hsa-miR-181c-5p
- hsa-miR-125b-5p
- hsa-miR-326
